Organism: Homo sapiens
Source: Harmonizome dataset InterPro Predicted Protein Domain Annotations
Set type: protein domain
Association: protein-protein domain associations by sequence similarity to domain signatures
Measurement: association by computational motif search

Genes (47):
- GPR157 (G protein-coupled receptor 157)
- ADGRD2 (adhesion G protein-coupled receptor D2)
- CELSR2 (cadherin EGF LAG seven-pass G-type receptor 2)
- ADGRB1 (adhesion G protein-coupled receptor B1)
- ADGRG5 (adhesion G protein-coupled receptor G5)
- ADGRF2P (adhesion G protein-coupled receptor F2, pseudogene)
- ADGRL1 (adhesion G protein-coupled receptor L1)
- ADGRF1 (adhesion G protein-coupled receptor F1)
- ADGRL2 (adhesion G protein-coupled receptor L2)
- ADGRE1 (adhesion G protein-coupled receptor E1)
- PTH2R (parathyroid hormone 2 receptor)
- ADGRE2 (adhesion G protein-coupled receptor E2)
- CELSR1 (cadherin EGF LAG seven-pass G-type receptor 1)
- GCGR (glucagon receptor)
- CALCRL (calcitonin receptor like receptor)
- PTH1R (parathyroid hormone 1 receptor)
- ADGRE3 (adhesion G protein-coupled receptor E3)
- ADCYAP1R1 (ADCYAP receptor type I)
- CELSR3 (cadherin EGF LAG seven-pass G-type receptor 3)
- ADGRF4 (adhesion G protein-coupled receptor F4)
- ADGRG7 (adhesion G protein-coupled receptor G7)
- VIPR1 (vasoactive intestinal peptide receptor 1)
- ADGRE5 (adhesion G protein-coupled receptor E5)
- GIPR (gastric inhibitory polypeptide receptor)
- ADGRA2 (adhesion G protein-coupled receptor A2)
- GHRHR (growth hormone releasing hormone receptor)
- ADGRG1 (adhesion G protein-coupled receptor G1)
- ADGRA1 (adhesion G protein-coupled receptor A1)
- ADGRB3 (adhesion G protein-coupled receptor B3)
- ADGRV1 (adhesion G protein-coupled receptor V1)
- ADGRG2 (adhesion G protein-coupled receptor G2)
- ADGRF5 (adhesion G protein-coupled receptor F5)
- CALCR (calcitonin receptor)
- ADGRD1 (adhesion G protein-coupled receptor D1)
- ADGRG6 (adhesion G protein-coupled receptor G6)
- VIPR2 (vasoactive intestinal peptide receptor 2)
- ADGRG4 (adhesion G protein-coupled receptor G4)
- ADGRL4 (adhesion G protein-coupled receptor L4)
- ADGRA3 (adhesion G protein-coupled receptor A3)
- GLP2R (glucagon like peptide 2 receptor)
- ADGRB2 (adhesion G protein-coupled receptor B2)
- GLP1R (glucagon like peptide 1 receptor)
- SCTR (secretin receptor)
- ADGRL3 (adhesion G protein-coupled receptor L3)
- ADGRF3 (adhesion G protein-coupled receptor F3)
- CRHR2 (corticotropin releasing hormone receptor 2)
- ADGRG3 (adhesion G protein-coupled receptor G3)

Set: GPCR, family 2, secretin-like
Link: https://www.ebi.ac.uk/interpro/entry/IPR000832
